# Nectin adhesion pathway

Organism: Rattus norvegicus
Source: NCI-Nature Pathway Interaction Database, Enrichment Map gene sets
Note: members projected from human orthologs

Genes (25):
- Afdn (afadin, adherens junction formation factor)
- Cdh1 (cadherin 1)
- Cldn1 (claudin 1)
- Crk (CRK proto-oncogene, adaptor protein)
- Ctnna1 (catenin alpha 1)
- Ctnnb1 (catenin beta 1)
- F11r (F11 receptor)
- Farp2 (FERM, ARH/RhoGEF and pleckstrin domain protein 2)
- Iqgap1 (IQ motif containing GTPase activating protein 1)
- Itgav (integrin subunit alpha V)
- Nectin1 (nectin cell adhesion molecule 1)
- Nectin2 (nectin cell adhesion molecule 2)
- Nectin3 (nectin cell adhesion molecule 3)
- Pdgfb (platelet derived growth factor subunit B)
- Pdgfrb (platelet derived growth factor receptor beta)
- Pik3r1 (phosphoinositide-3-kinase regulatory subunit 1)
- Pip5k1c (phosphatidylinositol-4-phosphate 5-kinase type 1 gamma)
- Ptk2 (protein tyrosine kinase 2)
- Ptprm (protein tyrosine phosphatase, receptor type, M)
- Rac1 (Rac family small GTPase 1)
- Rap1a (RAP1A, member of RAS oncogene family)
- Rap1b (RAP1B, member of RAS oncogene family)
- Src (SRC proto-oncogene, non-receptor tyrosine kinase)
- Tln1 (talin 1)
- Vav2 (vav guanine nucleotide exchange factor 2)
